Cell type: Fibroblast, Embryonic stem cell
Species: Homo sapiens
Database: CellMarker 2.0
Cell Ontology: CL:0000057
Papers: SIRPA is a specific cell-surface marker for isolating cardiomyocytes derived from human pluripotent stem cells. Nature biotechnology 2011 (PMID 22020386)
Tissue: Embryonic stem cell
Condition: normal

Marker genes (1):
- THY1 (Thy-1 cell surface antigen): reported as CD90; experiment (PMID 22020386)
